Gene set: agmatine biosynthetic process
Species: Homo sapiens
Database: Harmonizome dataset GO Biological Process Annotations 2015
Description: The chemical reactions and pathways resulting in the formation of agmatine ((4-aminobutyl)guanidine, NH2-CH2-CH2-CH2-CH2-NH-C(-NH2)(=NH)). Agmatine is the decarboxylation product of the amino acid arginine and is an intermediate in polyamine biosynthesis. It is synthesized in the brain, stored in synaptic vesicles, accumulated by uptake, released by membrane depolarization, and inactivated by agmatinase. (Gene Ontology, GO_0097055)
Link: http://amigo.geneontology.org/amigo/term/GO:0097055
Set type: biological process

Genes (2):
AGMAT, AZIN2
